GOBP_RESPONSE_TO_RESVERATROL
Mus musculus, MSigDB 2026.2.Mm, GO biological process

response to resveratrol

Exact source: GO:1904638

Members (5):
- Kcnj11 (potassium inwardly rectifying channel, subfamily J, member 11)
- Kcnj8 (potassium inwardly-rectifying channel, subfamily J, member 8)
- Hspd1 (heat shock protein 1 (chaperonin))
- Sirt1 (sirtuin 1)
- G6pc1 (glucose-6-phosphatase catalytic subunit 1)
